# UACAGUU

Organism: Mus musculus
Source: miEAA, miRBase Seed family mature

microRNAs (1):
- mmu-miR-582-5p
